Organism: Caenorhabditis elegans
Source: WormBase anatomy annotations

Genes expressed here (1):
- C50F4.6 (Cold-shock protein): enriched, WBPaper00061340; WBPaper00061651

Genes expressed here: enriched, WBPaper00061340 (298):
agr-1, AH9.3, air-1, air-2, apr-1, aqp-6, arrd-1, asp-4, aspm-1, ast-1, atz-1, bath-38, bmk-1, brd-1, bub-1, bub-3, C02B10.3, C03D6.9, C04A11.2, C05G5.5, C06E1.1, C06E7.4, C08F1.10, C08F1.6, C09G4.4,
C16B8.4, C24H12.1, C24H12.2, C27A7.5, C36B1.14, C39B5.2, C39E9.12, C40A11.4, C43D7.8, C46C11.4, capg-2, cav-1, ccb-2, cdc-25.2, cdh-12, cdk-1, cdk-4, cdl-1, cdt-1, cec-5, cec-8, ced-11, ced-4, ced-8, ceh-31,
ceh-32, ceh-43, ceh-8, ces-2, chaf-1, cht-1, citk-1, citk-2, cks-1, clc-31, clec-113, clec-266, coel-1, col-111, cpf-1, crim-1, csc-1, ctf-18, ctf-8, cutl-20, cutl-29, cya-1, cyb-1, cyb-3, cyd-1,
cye-1, dex-1, div-1, duxl-1, dyf-7, E01G4.5, E02C12.11, ect-2, elof-1, enee-1, epg-8, erh-2, F19B10.1, F19G12.1, F19G12.3, F21D9.11, F22E5.20, F26F4.8, F33H2.3, F40G9.6, F44F1.6, F45E4.6, F48E3.6, F49B2.9, F53H1.4,
F54D5.5, F54E7.9, F58F9.1, fbxb-10, fbxb-100, fbxb-102, fbxb-105, fbxb-111, fbxb-18, fbxb-37, fbxb-41, fbxb-42, fbxb-43, fbxb-44, fbxb-45, fbxb-54, fbxb-65, fbxb-66, fbxb-70, fbxb-8, fbxc-18, fbxc-19, fbxl-2, frm-2, frm-4,
fzy-1, gcna-1, gfi-3, gmn-1, gogo-1, ham-1, hcp-1, hcp-2, hcp-3, hcp-4, hcp-6, her-1, hil-2, hil-3, him-10, his-24, hlh-3, hmg-1.1, hmg-1.2, hmg-6, hrpa-1, hst-2, htz-1, ify-1, igcm-3,
igcm-4, ins-2, ins-3, jbts-14, K02B12.2, K03H1.7, kbp-1, kbp-2, kle-2, klp-19, knl-2, knl-3, kvs-2, lelo-3, lem-3, let-418, let-504, lin-17, lin-32, lin-35, lin-53, lipl-7, lron-11, M01B12.4, M01D1.12,
M03B6.4, M110.9, mab-20, mcm-4, mcm-7, mdss-1, mel-28, mes-4, mis-12, mix-1, mom-5, mzt-1, ncam-1, ndc-80, nop-1, npp-16, nssp-59, nssp-75, orc-1, orc-3, pcn-1, pif-1, plk-1, pola-1, pold-2,
pri-1, pri-2, psf-3, pup-2, R04A9.7, rab-10, rabr-1, ral-1, rba-1, rfc-3, rfc-4, rif-1.1, rig-5, riok-1, rnr-1, rsa-1, rsa-2, sap-49, sas-5, sas-7, scc-1, sdz-10, sdz-14, sdz-4, sdz-9,
sem-5, set-1, sgo-1, shc-2, ska-3, skpt-1, skr-19, skr-21, sld-5, smc-3, smc-4, smrn-1, smu-2, snr-3, sox-2, spd-2, spdl-1, sptf-1, sto-1, sws-1, swsn-4, swsn-9, T04D1.2, T04H1.5, T05H4.11,
T14F9.2, T16A1.10, T23C6.4, T25E12.6, T27A1.2, tag-342, tba-6, tbb-4, thk-1, toe-2, tofu-6, top-2, tost-1, tpxl-1, ttc-5, ugt-50, unc-39, unc-61, unc-84, unc-86, ung-1, vab-3, W04A8.1, wapl-1, wee-1.3,
Y17D7C.6, Y17G9B.2, Y23H5A.2, Y27F2A.8, Y37E3.30, Y41D4A.3, Y45G5AM.7, Y46G5A.8, Y47D3A.1, Y47G6A.31, Y51H4A.1, Y51H7C.15, Y64G10A.7, Y69A2AR.28, Y71F9AL.6, Y71F9AL.7, Y75B8A.18, Y94H6A.3, zen-4, ZK1248.19, ZK930.6, ztf-11, zyg-1

Genes expressed here: enriched, WBPaper00061651 (122):
nssp-30 rgs-2 enpp-1 T02G5.3 flp-15 DC2.5 F15A4.5 osm-10 B0222.1 che-13 C32D5.7 T23F11.11 dyf-1 ZK54.3 sru-7 T01A4.9 ifta-2 ttr-16 Y9C2UA.1 srh-101 msa-1 T12A7.7 flp-5 nhr-105 srh-30
F19B10.13 tent-5 fbxa-24 irg-2 T23B3.6 mdl-1 Y37F4.1 srw-145 ins-18 pmk-3 srh-28 flp-4 sre-37 twk-25 ceph-41 Y43F8B.2 nlp-21 gst-7 gst-5 K07C11.10 tbx-2 C02H6.3 E02A10.3 gst-24 flp-9
osm-5 xbx-3 sra-37 flp-34 his-37 pdfr-1 lit-1 glb-24 rpl-27 W05H9.3 srp-6 R102.2 cfap-20 srh-15 wdr-54 dyf-3 flp-7 srx-129 lurp-3 C30F8.3 flp-25 warf-1 nlp-88 F57B1.1 T05G5.5
srg-25 sri-45 mob-2 xbx-9 nlp-7 T01C8.3 F14D7.12 sri-30 F21C10.3 Y102A11A.9 ceh-19 C27A7.8 rfip-1 ift-81 pnc-1 nssp-89 F41H8.1 C33A12.4 F10E9.1 R01H2.8 gpc-1 Y17D7B.10 ift-20 Y41C4A.17 C49G7.10
F38B7.3 F58H10.1 nssp-24 F20G2.6 lap-2 C25E10.11 melo-1 tmem-218 idpa-1 srh-230 ida-1 inpp-1 arl-3 pghm-1 nlp-14 linc-7 lntl-1 K04D7.6 bbs-8 Y40A1A.6 odr-4 F44G4.7

Further genes annotated to more specific terms (270):
acc-2, amt-3, amx-1, anoh-1, arl-13, arl-6, arrd-4, bbs-1, bbs-2, bbs-4, bbs-5, bbs-9, bra-1, C01G12.7, C04F6.7, C27A7.3, C30H6.12, C34B4.5, C49A1.1, ccep-290, ceh-100, ceh-14, ceh-20, ceh-21, ceh-23,
ceh-30, ceh-38, ceh-39, ceh-41, ceh-44, ceh-48, ceh-57, ceh-58, ceh-74, ceh-82, ceh-88, ceh-89, che-11, che-2, che-3, che-7, ckr-1, clhm-1, cnx-1, coq-8, cyp-33C11, daf-10, daf-4, del-4, dgs-1,
djr-1.2, dkf-1, dmsr-1, dmsr-9, dop-5, dop-6, dyf-11, dyf-13, dyf-18, dyf-19, dyf-2, dyf-5, dyf-6, eat-4, egl-43, exc-7, F07B10.4, F13H10.9, F14F9.3, F21H7.16, F27C1.11, F27C1.13, F28D1.6, F36H9.2, F38B7.10,
F38B7.11, F41E7.9, F47B10.3, F47G4.5, F48E3.9, F49E12.8, F54E2.5, F54E2.9, F56C3.4, F57C7.4, F57F4.2, F59A3.13, F59B10.2, famh-161, fmi-1, fut-1, gcp-2.2, gcy-12, gcy-17, goa-1, gpa-1, gpa-11, gpa-13, gpa-14, gpa-15,
gpa-18, gpa-2, gpa-3, gpa-6, H12D21.11, H41C03.3, hlh-29, ift-139, ift-74, ifta-1, inx-13, inx-19, K08H10.10, kqt-3, lad-2, lgc-20, lin-11, lin-41, linc-56, lite-1, M04D8.5, M04D8.7, M163.5, maph-9, mapk-15,
mec-12, mir-124, mir-234, mks-2, mks-3, mks-5, mks-6, myrf-1, ncr-1, ncs-1, nekl-1, nekl-4, nhr-157, nhr-167, nlp-58, nphp-1, nphp-4, npr-1, npr-45, npr-5, nssp-63, nsy-7, ocr-2, odr-3, odr-8,
osm-1, osm-12, osm-3, osm-6, osm-9, pdf-1, pdf-2, peli-1, pkc-1, R02F11.2, R10F2.4, rgs-3, rom-2, rpi-1, scd-2, ser-3, sgk-1, sid-3, snai-1, sra-12, sra-14, sra-38, sra-39, srab-11, srab-20,
srab-8, srab-9, srb-17, srb-2, srb-3, srb-6, srd-10, srd-16, sre-27, sre-42, sre-43, sre-54, srg-13, srh-129, srh-130, srh-18, srh-21, srh-211, srh-218, srh-240, srh-269, srh-270, srh-5, srh-7, srh-71,
srh-74, srh-79, sri-21, sri-26, sri-5, srlf-33, srm-2, srp-2, srsx-27, srsx-28, srsx-29, srt-70, sru-1, sru-12, sru-2, sru-30, sru-32, srv-15, srv-27, srx-105, srx-125, srx-14, srx-38, srxa-7, srz-1,
srz-4, srz-45, str-114, str-135, str-84, str-90, sul-2, T06G6.3, T28F3.9, tat-6, tax-6, tba-5, tkr-2, tmc-1, tmem-17, trpa-1, tsp-4, tsp-5, ttll-11, tub-1, unc-103, unc-62, unc-9, W05F2.7, W09H1.1,
wdr-60, xbx-5, Y102A11A.2, Y22D7AL.16, Y38F1A.4, Y51A2B.2, Y53G8AL.1, Y55D5A.1, Y55F3C.17, Y57A10C.9, Y62H9A.10, Y73B6A.16, ZC13.2, ZC132.11, ZC132.3, ZC132.9, zchc-1A, zfh-2, ZK105.8, ZK813.5

Structure: PHA
Neuron class of two phasmid neurons, type A.
Identifier: WBbt:0007807
Parent terms: is a chemosensory neuron; is a phasmid neuron
Child terms with annotated genes: PHAR (171); PHAL (336)
